Organism: Arabidopsis thaliana
Source: Gene Ontology annotations
Aspect: molecular function
Evidence codes: IBA biological aspect of ancestor; IDA direct assay; IEA electronic annotation; IMP mutant phenotype

Genes annotated directly (5):
- ATB BETA: enables, IEA; IBA
- B ALPHA: enables, IEA; IBA
- PSBO1 (PS II oxygen-evolving complex 1): enables, IMP PMID:17217465; IEA
- PSBO2 (photosystem II subunit O-2): enables, IMP PMID:17217465; IEA
- PYL1 (PYR1-like 1): enables, IDA PMID:19855379

Genes annotated directly: enables, IBA (14):
AT2G28360, PP2AA2, INH3, AT5G28900, AT1G30470, AT5G44090, AT1G03960, RCN1, AT5G28850, TAP46, AT1G54450, PP2AA3, AT3G45190, ELF5

Genes annotated directly: enables, IEA (13):
AT1G13460, AT1G48870, AT3G06670, AT3G21650, AT3G26020, AT3G54930, AT5G17070, AT5G25510, AT5G49390, ATB' ALPHA, ATB' BETA, ATB' DELTA, ATB' GAMMA

Further genes annotated to more specific terms (21):
- AT1G69510 (cAMP-regulated phosphoprotein 19-related protein)
- AT2G25770 (Polyketide cyclase/dehydrase and lipid transport superfamily protein)
- AT4G16670 (auxin canalization protein (DUF828))
- AT4G32870 (Polyketide cyclase/dehydrase and lipid transport superfamily protein)
- AT4G34270 (TIP41-like family protein)
- AT5G22090 (FAF-like protein (DUF3049))
- I-2
- MLP423 (MLP-like protein 423)
- PYL10 (PYR1-like 10)
- PYL11 (PYR1-like 11)
- PYL12 (PYR1-like 12)
- PYL13 (PYR1-like 13)
- PYL2 (PYR1-like 2)
- PYL3 (PYR1-like 3)
- PYL4 (PYR1-like 4)
- PYL5 (Polyketide cyclase/dehydrase and lipid transport superfamily protein)
- PYL6 (PYR1-like 6)
- PYL7 (PYR1-like 7)
- PYR1 (Polyketide cyclase/dehydrase and lipid transport superfamily protein)
- RCAR1 (regulatory component of ABA receptor 1)
- RCAR3 (regulatory components of ABA receptor 3)

GO term: protein phosphatase regulator activity
Binds to and modulates the activity of a protein phosphatase.
Identifier: GO:0019888
Parent terms: is a phosphatase regulator activity
Child terms with annotated genes: protein phosphatase inhibitor activity (21); protein phosphatase activator activity (13)
